Liver regeneration disorder
Homo sapiens, DisGeNET, all sources

UMLS: C1318485
Class: Disease or Syndrome

Score 0.1 to 0.3 (6):
GFER, HGF, IL6, STAT3, TNF, NGLY1

Score below 0.1, mostly text-mined (340):
EGFR, CCL4, IL22, PCNA, TP53, KMT2D, AKR1A1, AFP, CTNNB1, GABPA, IL1B, NFE2L2, MAPK8, VWF, SIRT1, ALB, CCNB1, EGF, FGF7, MTOR, GPT, PPARA, PPARG, STK11, TGFB1,
NR1H4, YAP1, PPARGC1A, TMUB1, PARP1, JAG1, APOA1, AREG, CASP3, CREB1, ESR1, FGFR4, FHL2, FOXM1, GCG, GDF2, NR3C1, HIF1A, HMGB1, HNF4A, IFI27, IFNG, IL1A, EPCAM, MET,
MMP9, MMP13, NME1, NOTCH1, NTSR1, CFP, MAPK1, PSMD9, PTPN1, SMARCA4, SPINK1, SPP1, TGFA, TGFBR1, THBS1, TNFAIP6, TPT1, CRISP2, VEGFA, LGR5, SOCS1, BCL10, SOCS3, MSC, FGF19,
GDF11, ZNRD2, DCTN6, SLC39A14, WWTR1, TMED7, SPZ1, DNER, NLRP3, PRSS55, TICAM2, TMED7-TICAM2, H3P23, SERPINA3, ACTB, ACVR2B, ADAM10, AKT1, ALOX5, ALPP, ANXA1, APP, APRT, ARF6, ATHS,
CCND1, BCL2L1, BGLAP, CEACAM1, BRCA2, KLF5, SERPING1, CD1D, CD34, ENTPD2, CD44, CDH1, CDKN1A, CDKN1B, CDKN2B, CEBPA, CEBPB, CHUK, KLF6, COX8A, CRK, MAPK14, CSF1R, CSF2, CTSG,
CTSL, CYP2E1, DPP4, ATN1, EGR1, EMP1, EPHA4, EPHB2, EPO, ERBB2, EREG, ESR2, F2, F2RL2, F8, FANCD2, FAP, FGF2, FGF10, FGL1, FUT1, GCGR, BLOC1S1, GGT1, GPC3,
GLB1, GPX3, CXCL2, GTF2H1, HARS1, HCFC1, HDAC1, HMOX1, ID2, IGF1, IGF1R, IGF2, ILK, IDO1, INSR, IRS1, KRAS, KRT8, KRT18, LCN2, LSP1, LTB, BCAM, SMAD2, SMAD5,
MCC, MDM2, MFAP1, MIF, MPL, MPO, MST1, MYC, GADD45B, NEDD4, NFKB1, NOS2, YBX1, ORM1, OTC, PAH, SERPINE1, PDK4, PLAU, PLCG2, PLG, PLRG1, POLG, PPARD, PRKAA1,
PRKAA2, PRKAB1, MAPK3, MAPK10, PSEN1, PTEN, RB1, RNF4, RORC, S100A6, ATXN1, CCL5, CXCL12, SRSF5, SHMT2, SLPI, SOAT1, SOX9, SPIB, SST, STAT1, STK3, TAFAZZIN, TCOF1, TERT,
TFF1, THPO, THY1, KLF10, TIMP2, TLR4, TNFAIP3, TP53BP2, TTPA, VCAM1, CNBP, PTP4A1, CXCR4, AIMP2, NR4A3, ANP32A, ARID1A, PIP5K1A, DLK1, HDAC3, PROM1, SQSTM1, F2RL3, HGS, XPR1,
MAPKAPK2, GRAP2, HAND2, CCL4L2, CLOCK, KEAP1, FAM20B, KLF2, CIB1, MRPL28, AHSA1, POSTN, KHDRBS1, TNFSF13B, CCL27, SUB1, JMJD6, DICER1, NUP62, SLC7A11, IL17RA, RNF19A, ATRNL1, POLDIP2, ZBTB20,
FGF21, SLC17A5, BBC3, PDLIM3, NXT1, UHRF1, REPIN1, CERS2, TAS2R13, DCTN4, CLEC1B, TNFRSF12A, DTL, SIRT6, ANLN, EGLN1, DYM, NAT10, CAND1, BEX1, SULF2, PARD3, SPHK2, SLC12A9, CD248,
TRIB3, CCAR2, CREBZF, OPRPN, OGFRL1, LIN28A, ASRGL1, WDR26, GUCD1, EGLN3, AZIN2, TOP1MT, APOA5, PRAP1, PIERCE1, CREB3L4, IPMK, SMCO1, CLEC4D, GADL1, MALAT1, RTL1, CCL4L1, DNAAF19, MIR10A,
MIR125A, MIR155, MIR203A, MIR21, MIR219A1, MIR221, MIR27A, MIR34A, MIR378A, MIR429, GGTLC5P, GGTLC3, GGT2P, GGTLC4P, H3P9
